# Dengue virus 3 membrane glycoprotein M (gene: flavivirus polyprotein)

Organism: Homo sapiens
Source: Enrichr library Virus-Host PPI P-HIPSTer 2020
Set type: human proteins that interact, or are predicted to interact, with a virus or viral protein
Resource: http://phipster.org/

Genes (27):
SRC, H2BC21, HSPA5, STAT3, TPM1, ACTA1, STAT1, ZSCAN10, TLN1, GRB2, PKN2, HSPA8, STX3, B2M, RAD23B, STAT2, HSPA4, ATM, CDK2, UBC, EP300, STX4, ACTB, NPM1, TPM3,
SPTAN1, BAIAP2
